Set: SKLMS1 SOFT TISSUE
Species: Homo sapiens
Database: Enrichr library Cancer Cell Line Encyclopedia
Set type: genes highly expressed in a cancer cell line relative to other lines
Resource: https://portals.broadinstitute.org/ccle/home

Genes (78):
ADAMTSL1 ADGRF5 ANKRD30B APCDD1L ASB5 BDNF-AS BLID C17orf67 CA3 CAMK1G CCDC89 CDH9 COX7A1 CSMD2 DIRAS3 DNAH11 FABP3 FAM9A GALNT15 GDF5 GPR4 HOXA11-AS HTR1F IL33 KCNU1
KRT38 LINC00619 LINC01711 LOC100128590 LOC100134259 LOC100499489 LOC100505609 LOC100505685 LOC100506289 LOC100506476 LOC100506860 LOC100652838 LOC149773 LOC152742 LOC283392 LOC285501 LOC338758 LOC400550 LRRC17 LRRN4CL LY6G5C MAGEC1 MAGEC2 MMP3 MRGPRF
NAALADL1 NEXN-AS1 NOX4 NR3C2 NTNG1 OOSP2 PAMR1 PIH1D2 PLIN1 PTGFR RASIP1 RXFP2 SERPINB7 SLC14A1 SPANXA2-OT1 SSTR1 TIE1 TLL1 TMEM35A TNFSF12 TRPA1 TRPC3 TSLP TTC29 XIRP2
YPEL4 ZDHHC15 ZNF300P1
